Organism: Homo sapiens
Source: Harmonizome dataset PFOCR Pathway Figure Associations 2023
Set type: pathway

Genes (17):
- DUSP4 (dual specificity phosphatase 4)
- PLK3 (polo like kinase 3)
- EGR1 (early growth response 1)
- ETV5 (ETS variant transcription factor 5)
- ETV1 (ETS variant transcription factor 1)
- ETV4 (ETS variant transcription factor 4)
- FOS (Fos proto-oncogene, AP-1 transcription factor subunit)
- CBL (Cbl proto-oncogene)
- MYC (MYC proto-oncogene, bHLH transcription factor)
- SPRY4 (sprouty RTK signaling antagonist 4)
- GRB2 (growth factor receptor bound protein 2)
- DUSP6 (dual specificity phosphatase 6)
- CCND1 (cyclin D1)
- SPRED2 (sprouty related EVH1 domain containing 2)
- IER3 (immediate early response 3)
- SPRY2 (sprouty RTK signaling antagonist 2)
- FOSL1 (FOS like 1, AP-1 transcription factor subunit)

Gene list: PMC2649208__F2
Molecular interaction map displaying the functional interaction of genes in the MEK/ERK output profile with established roles in ERK signaling (Pathway Figure Optical Character Recognition, )
Study: PMC2649208
Link: https://pfocr.wikipathways.org/figures/PMC2649208__F2.html
